paracoccidioidomycosis
Mus musculus, Alliance of Genome Resources disease annotations

A primary systemic mycosis that results in systemic fungal infection located in mucosa, located in lymph nodes, located in bone, located in skin or located in lungs, has material basis in Paracoccidioides brasiliensis.

Identifier: DOID:12662
Synonyms: mucocutaneous-lymphangitic paracoccidioidomycosis; paracoccidioidal mycosis; paracoccidioidomycoses; South American blastomycosis
Parent terms: is a cutaneous mycosis; is a primary systemic mycosis; is a bone disease; is a cellulitis; is a lung disease; is a lymph node disease
Evidence codes: IEA electronic annotation

Associated genes (8):
- Il18 (interleukin 18): marker via orthology, IEA based on IL18 (Hsa)
- Il1b (interleukin 1 beta): marker via orthology, IEA based on IL1B (Hsa)
- Il33 (interleukin 33): marker via orthology, IEA based on IL33 (Hsa)
- Tnf (tumor necrosis factor): implicated via orthology, IEA based on TNF (Hsa)
- H2-Eb1 (histocompatibility 2, class II antigen E beta): implicated via orthology, IEA based on HLA-DRB1 (Hsa)
- H2-Eb2 (histocompatibility 2, class II antigen E beta2): implicated via orthology, IEA based on HLA-DRB1 (Hsa)
- Il1rl1 (interleukin 1 receptor-like 1): marker via orthology, IEA based on IL1RL1 (Hsa)
- Cfb (complement factor B): marker via orthology, IEA based on CFB (Hsa)
